# oxalate:chloride antiporter activity

Organism: Danio rerio
Source: Gene Ontology annotations
Aspect: molecular function
Evidence codes: IDA direct assay

Enables the transfer of a solute or solutes from one side of a membrane to the other according to the reaction: chloride(out) + oxalate(in) = chloride(in) + oxalate(out).

Genes annotated directly (1):
- slc26a5 (solute carrier family 26 member 5): enables, IDA PMID:17442754

Identifier: GO:0160046
Parent terms: is a solute:inorganic anion antiporter activity; is a chloride transmembrane transporter activity; is a oxalate transmembrane transporter activity
